autism spectrum disorder
Rattus norvegicus, Rat Genome Database disease ontology annotations

A pervasive developmental disorder that is a spectrum of psychological conditions. The disease has symptom widespread abnormalities of social interactions and communication, has symptom severely restricted interests and has symptom highly repetitive behavior.

Identifier: DOID:0060041
Synonyms: ASD; Autism Spectrum Disorders
Parent terms: is a pervasive developmental disorder
Child terms with annotated genes: Asperger syndrome (4); intellectual developmental disorder with autistic features and language delay, with or without seizures (1); autistic disorder (1031); Luscan-Lumish Syndrome (1)
Further genes annotated only to more specific terms: 780
Evidence codes: IDA direct assay; IEP expression pattern; IMP mutant phenotype; ISO sequence orthology; ISS sequence or structural similarity

Genes annotated directly (564):
- Abca2: ISO from CTD PMID:35663546
- Abca8: ISO from CTD PMID:35663546
- Abcb1a: ISO from CTD PMID:35663546
- Abcc3: ISO from CTD PMID:35663546
- Abcg2: ISO from CTD PMID:35663546
- Ache: ISO from CTD PMID:35663546
- Acsl4: ISO from ClinVar PMID:25741868
- Actl6b: ISO from ClinVar PMID:32312822
- Ada: ISO from CTD PMID:35663546
- Adamts18 (ADAM metallopeptidase with thrombospondin type 1 motif, 18): ISO from CTD PMID:35663546
- Adh4: ISO from CTD PMID:35663546
- Adh5: ISO from CTD PMID:35663546
- Adh6: ISO from CTD PMID:35663546
- Adrb2: ISO from CTD PMID:35663546
- Adsl: ISO from CTD PMID:35663546
- Aebp1: ISO from ClinVar PMID:25741868
- Afdn: ISO from CTD PMID:35663546
- Aff4: ISO from ClinVar PMID:25741868
- Ahdc1: ISO from ClinVar PMID:25741868
- Ahi1: ISO PMID:18782849
- Ahr: ISO from CTD PMID:35663546
- Akr1a1: ISO from CTD PMID:35663546
- Akr1b10: ISO from CTD PMID:35663546
- Akr1c2: ISO from CTD PMID:35663546
- Akr1c3: ISO from CTD PMID:35663546
- Akr7a2: ISO from CTD PMID:35663546
- Akr7a3: ISO from CTD PMID:35663546
- Alad: ISO from CTD PMID:35663546
- Aldh1a1: ISO from CTD PMID:35663546
- Aldh1a3: ISO from CTD PMID:35663546
- Aldh1l1 (aldehyde dehydrogenase 1 family, member L1): ISO from CTD PMID:35663546
- Aldh2: ISO from CTD PMID:35663546
- Aldh3a1: ISO from CTD PMID:35663546
- Aldh3a2: ISO from CTD PMID:35663546
- Aldh3b1: ISO from CTD PMID:35663546
- Aldh3b2: ISO from CTD PMID:35663546
- Aldh3b3: ISO from CTD PMID:35663546
- Aldh4a1: ISO from CTD PMID:35663546
- Aldh5a1: ISO from CTD PMID:35663546
- Aldh6a1: ISO from CTD PMID:35663546
- Alkbh8: ISO from ClinVar PMID:25741868
- Alox12: ISO from CTD PMID:35663546
- Alox12b: ISO from CTD PMID:35663546
- Alox15: ISO from CTD PMID:35663546
- Alox15b: ISO from CTD PMID:35663546
- Aloxe3: ISO from CTD PMID:35663546
- Alpp: ISO from CTD PMID:35663546
- Ank2: ISO from ClinVar PMID:25650408
- Ankrd11: ISO from CTD PMID:18252227; ISO from ClinVar PMID:25741868
- Aoc1: ISO from CTD PMID:35663546
- Aoc2-ps1: ISO from CTD PMID:35663546
- Aox1 (aldehyde oxidase 1): ISO from CTD PMID:35663546
- Ap1g1: ISO from ClinVar PMID:25741868
- Apc: ISO from CTD PMID:35663546
- Aqp4: ISO from CTD PMID:35663546
- Aqp9: ISO from CTD PMID:35663546
- Arhgap33 (Rho GTPase activating protein 33): ISO PMID:25869807
- Arhgef9: ISO from ClinVar PMID:25678704
- Arid1b: ISO from ClinVar PMID:25741868; ISO PMID:28867767; ISS from MouseDO
- Arid2: ISO from ClinVar PMID:25741868
- Arsb (arylsulfatase B): ISO from CTD PMID:35663546
- Arsg: ISO from CTD PMID:35663546
- Arsi: ISO from CTD PMID:35663546
- Arsk: ISO from CTD PMID:35663546
- Arsl: ISO from CTD PMID:35663546
- Ash1l: ISO from ClinVar PMID:23033978
- Asxl1: ISO from ClinVar PMID:25741868
- Asxl2: ISO from ClinVar PMID:25741868
- Asxl3: ISO from ClinVar PMID:25741868
- Atp1a3: ISO from CTD PMID:35663546
- Atp1a4: ISO from CTD PMID:35663546
- Atp1b2: ISO from CTD PMID:35663546
- Atp8a1: ISO from ClinVar PMID:25741868
- Auts2: ISO from ClinVar PMID:25741868
- Avpr1a: ISO from CTD PMID:20546835
- Avpr1b: ISO PMID:27920663
- B3gat2: ISO from CTD PMID:35663546
- Baiap2: ISO PMID:20888579; ISO PMID:25600067
- Bche: ISO from CTD PMID:35663546
- Bcl11a (BCL11 transcription factor A): ISO PMID:25363760
- Bcl11b: ISO from ClinVar PMID:25741868
- Bdnf: ISO PMID:21984201; ISO from CTD PMID:24781735
- Bicd2: ISO from ClinVar PMID:25741868
- Bicral: ISO from ClinVar PMID:25741868
- Bptf: ISO from ClinVar PMID:25741868
- Brwd3: ISO from ClinVar PMID:25741868
- Bsn: ISO from ClinVar PMID:25741868
- Ca2: ISO from CTD PMID:31209396
- Cacna1a (calcium voltage-gated channel subunit alpha1 A): ISO from ClinVar PMID:10371528
- Cacna1c: ISO from ClinVar PMID:25741868
- Cacna1d: ISO from ClinVar PMID:25741868
- Cadm2: ISO PMID:21996756
- Camk2a: ISO from ClinVar PMID:25741868; ISS from MouseDO
- Camk2b: ISO from ClinVar PMID:25741868
- Caprin1: ISO from ClinVar PMID:25741868
- Casz1: ISO from ClinVar PMID:25741868
- Cbr1: ISO from CTD PMID:35663546
- Cbr3: ISO from CTD PMID:35663546
- Cbs: ISO from CTD PMID:35663546
- Ccdc39: ISO from CTD PMID:35663546
- Ccdc40: ISO from CTD PMID:35663546
- Cdc42bpb: ISO from ClinVar PMID:25741868
- Cdh10: ISO from CTD PMID:28191889
- Celsr1: ISO from ClinVar PMID:25741868
- Celsr3: ISO from ClinVar PMID:25741868
- Cep104: ISO from ClinVar PMID:25741868
- Cep41: ISO from CTD PMID:21438139; ISO from ClinVar PMID:25741868
- Ces2h: ISO from CTD PMID:35663546
- Ces3a: ISO from CTD PMID:35663546
- Cftr: ISO from CTD PMID:35663546
- Cgn (cingulin): ISO from CTD PMID:35663546
- Cgnl1: ISO from CTD PMID:35663546
- Chat: ISO from CTD PMID:35663546
- Chd2: ISO from ClinVar PMID:25741868; ISO from CTD PMID:28191889
- Chd7: ISO from ClinVar PMID:25741868
- Chd8: ISO from CTD PMID:24998929; ISO from ClinVar PMID:25741868; ISS from MouseDO
- Chrna7: ISO from ClinVar PMID:20506139
- Chst10: ISO from CTD PMID:35663546
- Chst11: ISO from CTD PMID:35663546
- Chst12: ISO from CTD PMID:35663546
- Chst13: ISO from CTD PMID:35663546
- Chst14: ISO from CTD PMID:35663546
- Chst3: ISO from CTD PMID:35663546
- Chst4: ISO from CTD PMID:35663546
- Chst6: ISO from CTD PMID:35663546
- Chst8: ISO from CTD PMID:35663546
- Cic: ISO from ClinVar PMID:25741868; ISO from CTD PMID:28288114
- Cirbp: ISO from CTD PMID:24781735
- Clcn3: ISO from ClinVar PMID:25741868
- Cldn3: ISO from CTD PMID:35663546
- Cnot3: ISO from ClinVar PMID:25741868
- Cntn4: ISO from ClinVar PMID:25741868
- Cntn6: ISO from ClinVar PMID:25741868
- Cntnap2: IMP PMID:30126973; ISO PMID:18179895; ISO from CTD PMID:20176116; 3 more
- Cntnap2<em1Sage>: IMP PMID:30126973
- Comt: ISO from CTD PMID:35663546 | susceptibility, ISO PMID:25325218
- Cp: ISO from CTD PMID:35663546
- Creb1: treatment, IDA PMID:29218394
- Cryz: ISO from CTD PMID:35663546
- Csmd1: ISO from ClinVar PMID:25741868
- Csmd2: ISO from ClinVar PMID:25741868
- Csnk2a1: ISO from ClinVar PMID:25741868
- Csnk2b: ISO from ClinVar PMID:25741868
- Cttnbp2: ISO from CTD PMID:28191889
- Cubn (cubilin): ISO from ClinVar PMID:15024727
- Cul3: ISO from ClinVar PMID:17576681
- Cux2: ISO from ClinVar PMID:25741868
- Cyfip1: ISO PMID:20029941; ISO from ClinVar PMID:25741868 | susceptibility, ISO PMID:24442360
- Cyp11a1: ISO from CTD PMID:35663546
- Cyp11b3: ISO from CTD PMID:35663546
- Cyp19a1: ISO from CTD PMID:35663546
- Cyp1a1: ISO from CTD PMID:35663546
- Cyp1a2: ISO from CTD PMID:35663546
- Cyp21a1: ISO from CTD PMID:35663546
- Cyp24a1: ISO from CTD PMID:35663546
- Cyp26b1: ISO from CTD PMID:35663546
- Cyp27a1: ISO from CTD PMID:35663546
- Cyp27b1: ISO from CTD PMID:35663546
- Cyp2a1: ISO from CTD PMID:35663546
- Cyp2a3: ISO from CTD PMID:35663546
- Cyp2b3: ISO from CTD PMID:35663546
- Cyp2c6: ISO from CTD PMID:35663546
- Cyp2c79: ISO from CTD PMID:35663546
- Cyp2d4: ISO from CTD PMID:35663546
- Cyp2f4: ISO from CTD PMID:35663546
- Cyp2j4: ISO from CTD PMID:35663546
- Cyp2r1: ISO from CTD PMID:35663546
- Cyp2s1: ISO from CTD PMID:35663546
- Cyp2u1: ISO from CTD PMID:35663546
- Cyp39a1: ISO from CTD PMID:35663546
- Cyp3a18: ISO from CTD PMID:35663546
- Cyp3a9: ISO from CTD PMID:35663546
- Cyp4a1: ISO from CTD PMID:35663546
- Cyp4b1: ISO from CTD PMID:35663546
- Cyp4f1: ISO from CTD PMID:35663546
- Cyp4f39: ISO from CTD PMID:35663546
- Cyp4f6: ISO from CTD PMID:35663546
- Cyp4x1: ISO from CTD PMID:35663546
- Cyp7a1: ISO from CTD PMID:35663546
- D2hgdh: ISO from ClinVar PMID:25741868
- Dcc: ISO from ClinVar PMID:25741868
- Ddhd1: ISO from CTD PMID:31209396
- Ddx3x: ISO from ClinVar PMID:25741868
- Deaf1: ISO from ClinVar PMID:25741868
- Dgcr8: ISO from ClinVar PMID:25741868
- Dhcr24: ISO from CTD PMID:24781735
- Dhrs1: ISO from CTD PMID:35663546
- Dhrs2: ISO from CTD PMID:35663546
- Dhx30: ISO from ClinVar PMID:25741868
- Dio2: ISO from CTD PMID:24781735
- Dio3: ISO from CTD PMID:24781735
- Dip2a: ISO from ClinVar PMID:25741868; ISO from CTD PMID:28191889
- Dip2b: ISO from ClinVar PMID:25741868
- Dipk2a: ISO from CTD PMID:21283809
- Dipk2b: ISO from CTD PMID:21264219
- Dlg4: ISO from CTD PMID:20952458; ISS from MouseDO
- Dll1: ISO from ClinVar PMID:25741868
- Dlx1 (distal-less homeobox 1): ISO from CTD PMID:21302352
- Dnaaf1: ISO from CTD PMID:35663546
- Dnaaf2: ISO from CTD PMID:35663546
- Dnah11: ISO from CTD PMID:35663546
- Dnah5 (dynein, axonemal, heavy chain 5): ISO from CTD PMID:35663546
- Dnah7 (dynein, axonemal, heavy chain 7): ISO from CTD PMID:35663546
- Dnai1: ISO from CTD PMID:35663546
- Dnai2: ISO from CTD PMID:35663546
- Dnmt1: ISO from CTD PMID:35663546
- Dnmt3a: ISO from ClinVar PMID:23849776; ISO from CTD PMID:25290267
- Dnmt3b: ISO from CTD PMID:25290267
- Dock4: ISO from ClinVar PMID:20346443
- Dpf2: ISO from ClinVar PMID:25741868
- Dpp10 (dipeptidyl peptidase like 10): ISO from CTD PMID:18252227
- Dpp6: ISO from CTD PMID:18252227
- Dpyd: ISO from CTD PMID:18252227
- Dpysl5: ISO from ClinVar PMID:25741868
- Drd4: ISO from CTD PMID:35663546
- Dscam: ISO from ClinVar PMID:25363760
- Dync1h1: ISO from ClinVar PMID:25741868
- Dyrk1a: ISO PMID:25707398; ISO from ClinVar PMID:25741868; ISO PMID:29223763
- Ebf3: ISO from ClinVar PMID:25741868
- Ebi3: ISO from CTD PMID:35663546
- Eed: ISO from ClinVar PMID:25741868
- Ehmt1 (euchromatic histone lysine methyltransferase 1): ISO from ClinVar PMID:20945554
- Eif4b: ISO PMID:25627160
- En2: ISO from CTD PMID:25290267; ISS from MouseDO
- Ephx1: ISO from CTD PMID:35663546
- Ephx2: ISO from CTD PMID:30890645
- Fam53c: ISO from ClinVar PMID:25741868
- Fbn2: ISO from CTD PMID:35663546
- Fev: ISO from CTD PMID:31209396
- Fgfr3: ISO from ClinVar PMID:25741868
- Flt1: ISO from CTD PMID:35663546
- Fmo1: ISO from CTD PMID:35663546
- Fmo2: ISO from CTD PMID:35663546
- Fmo3: ISO from CTD PMID:35663546
- Fmo4: ISO from CTD PMID:35663546
- Fmr1: IMP PMID:24773431; ISS from MouseDO
- Fmr1<em1Sage>: IMP PMID:24773431
- Folr2: ISO from CTD PMID:35663546
- Foxg1: ISO from ClinVar PMID:25741868
- Foxp1: ISO from CTD PMID:21572417; ISO from ClinVar PMID:25741868
- Foxp2: ISO PMID:24356376; ISO from CTD PMID:35663546
- Ftsj1: ISO from ClinVar PMID:25741868
- Gabbr2: ISO from ClinVar PMID:25741868
- Gabra5: ISO from ClinVar PMID:25741868; ISO from CTD PMID:27231709
- Gabrb3: ISO from CTD PMID:22037176; ISS from MouseDO
- Gabrd (gamma-aminobutyric acid type A receptor subunit delta): ISO from ClinVar PMID:25741868
- Gad1: sexual dimorphism, IEP PMID:27353514
- Gad2: sexual dimorphism, IEP PMID:27353514
- Gal3st1: ISO from CTD PMID:35663546
- Gal3st3: ISO from CTD PMID:35663546
- Galns: ISO from CTD PMID:35663546
- Gapvd1 (GTPase activating protein and VPS9 domains 1): ISO from ClinVar PMID:25741868
- Gatad2b: ISO from ClinVar PMID:25741868
- Gfap: ISO from CTD PMID:35663546
- Gigyf1: ISO from ClinVar PMID:25741868
- Gnb1: ISO from ClinVar PMID:25741868
- Gngt1: ISO from CTD PMID:35663546
- Gpr32 (G protein-coupled receptor 32): ISO from CTD PMID:35663546
- Gpr50: ISO from CTD PMID:20657642
- Gpx2: ISO from CTD PMID:35663546
- Gpx5: ISO from CTD PMID:35663546
- Gpx6: ISO from CTD PMID:35663546
- Gria1: ISO from ClinVar PMID:25741868
- Gria4: ISO from ClinVar PMID:25741868
- Grin2b: ISO from CTD PMID:21572417; ISO from ClinVar PMID:25741868
- Gsta2: ISO from CTD PMID:35663546
- Gstm1: ISO from CTD PMID:35663546; ISS from MouseDO
- Gstm5l: ISO from CTD PMID:35663546
- Gsto1: ISO from CTD PMID:35663546
- Gstp1: ISO from CTD PMID:35663546
- Gstt2: ISO from CTD PMID:35663546
- Gtf2i: ISO from CTD PMID:22048961
- Gusb: ISO from CTD PMID:35663546
- Hectd4: ISO from ClinVar PMID:25741868
- Hepacam (hepatic and glial cell adhesion molecule): ISO from ClinVar PMID:30763456
- Hey1: ISO from CTD PMID:20868653
- Hfe: ISO from CTD PMID:20808228
- Hgf: ISO from CTD PMID:35663546
- Hivep2: ISO from ClinVar PMID:25741868
- Hk1: ISO from ClinVar PMID:25741868
- Hnrnpu: ISO from ClinVar PMID:25741868
- Hsd17b1: ISO from CTD PMID:35663546
- Hsd3b1 (hydroxy-delta-5-steroid dehydrogenase, 3 beta- and steroid delta-isomerase 1): ISO from CTD PMID:35663546
- Htra4: ISO from CTD PMID:35663546
- Ift74: ISO from CTD PMID:35663546
- Ihh: ISO PMID:26691363
- Il1rapl1: ISO from CTD PMID:20479760; ISO from ClinVar PMID:25741868
- Il1rl1: ISO from CTD PMID:35663546
- Insr: ISO from CTD PMID:35663546
- Ints6: ISO from ClinVar PMID:25741868
- Iqgap3: ISO from CTD PMID:28191889
- Iqsec2: ISO from ClinVar PMID:30763456
- Irf2bpl: ISO from ClinVar PMID:25741868
- Itga4: susceptibility, ISO PMID:19259978
- Itgb3: ISO from CTD PMID:21254450
- Itpr3: ISO from CTD PMID:37047547; ISS from MouseDO
- Jag1 (jagged canonical Notch ligand 1): ISO from CTD PMID:35663546
- Jam2: ISO from CTD PMID:35663546
- Jam3: ISO from CTD PMID:35663546
- Jarid2: ISO from CTD PMID:21308764
- Kat6a: ISO from ClinVar PMID:25741868
- Kcnk3: ISO from ClinVar PMID:25741868
- Kcnma1: ISO from ClinVar PMID:25741868
- Kcnq2: ISO from ClinVar PMID:25741868
- Kcnq3: ISO from ClinVar PMID:25741868
- Kdm3b: ISO from ClinVar PMID:25741868
- Kdm5b: ISO from ClinVar PMID:25741868
- Kdm6a: ISO from ClinVar PMID:25741868
- Kif13b: ISO from ClinVar PMID:25741868
- Kif17: ISO from CTD PMID:35663546
- Kifc1: ISO from CTD PMID:35663546
- Kirrel3: ISO from ClinVar PMID:25741868
- Klhl17: ISO from ClinVar PMID:25741868
- Kmt2a: ISO from ClinVar PMID:25741868
- Kmt2b: ISO from ClinVar PMID:25741868
- Kmt2c (lysine methyltransferase 2C): ISO from ClinVar PMID:25741868
- Kmt2d: ISO from ClinVar PMID:25741868
- Kmt2e: ISO from ClinVar PMID:25741868
- Kmt5b: ISO from ClinVar PMID:25363768
- Lamc3: ISO from CTD PMID:21572417
- Las1l: ISO from ClinVar PMID:25741868
- Loxl1: ISO from CTD PMID:35663546
- Loxl2: ISO from CTD PMID:35663546
- Loxl4: ISO from CTD PMID:35663546
- Lrp1: ISO from CTD PMID:35663546
- Lrrn3: ISO from CTD PMID:20678249
- Lrrtm3: ISO from CTD PMID:20678249
- Macrod2: ISO from ClinVar PMID:25741868
- Maoa: ISO PMID:24356376
- Mark2: ISO from ClinVar PMID:25741868
- Mau2: ISO from ClinVar PMID:25741868
- Mbd5: ISO PMID:23055267; ISO PMID:23632792; ISO from ClinVar PMID:25741868
- Mbd6: ISO PMID:23055267
- Mecp2: ISO from ClinVar PMID:25741868
- Med13: ISO from ClinVar PMID:25741868
- Mef2c: ISO from CTD PMID:20412115; ISO from ClinVar PMID:25741868
- Met: ISO from CTD PMID:35663546; ISS from MouseDO
- Mib1: ISO from ClinVar PMID:25741868
- Mif: ISO from CTD PMID:30503813
- Mir181b1: ISO from CTD PMID:20868653
- Mir486: ISO from CTD PMID:20868653
- Mmp9: ISO PMID:25466251
- Mpdz: ISO from CTD PMID:35663546
- Mtf1 (metal-regulatory transcription factor 1): ISO from ClinVar PMID:25741868
- Mthfr: ISO from CTD PMID:35663546
- Mtnr1a: ISO from CTD PMID:20657642
- Mtnr1b: ISO from CTD PMID:20657642
- Mtr: ISO from CTD PMID:35663546
- Mttp: ISO from CTD PMID:35663546
- Myh10: ISO from ClinVar PMID:25741868
- Myh7: ISO from ClinVar PMID:22958901
- Myt1l: ISO from ClinVar PMID:25741868
- Naa15 (N(alpha)-acetyltransferase 15, NatA auxiliary subunit): ISO from ClinVar PMID:25741868
- Nalcn: ISO from ClinVar PMID:25741868
- Nat2: ISO from CTD PMID:35663546
- Nbea: ISO from ClinVar PMID:25741868; ISS from MouseDO
- Ncam1: ISO from ClinVar PMID:25137309
- Ncor1: ISO from ClinVar PMID:25741868
- Nedd4l: ISO from ClinVar PMID:25741868
- Nemf: ISO from CTD PMID:28191889
- Nf1: ISO from ClinVar PMID:28492532
- Nfib: ISO from ClinVar PMID:25741868
- Ninl: ISO from ClinVar PMID:25741868
- Nlgn3: IMP PMID:24773431; IMP PMID:28958035; ISO from ClinVar PMID:25741868; 1 more
- Nlgn3<em1Sage>: IMP PMID:24773431; IMP PMID:28958035
- Nos1: ISO from CTD PMID:35663546
- Nos2: ISO from CTD PMID:35663546
- Nos3: ISO from CTD PMID:35663546
- Notch1: ISO from CTD PMID:35663546
- Notch2: ISO from CTD PMID:35663546
- Notch3: ISO from CTD PMID:35663546
- Notch4: ISO from CTD PMID:35663546
- Notum: ISO from CTD PMID:35663546
- Nqo1: ISO from CTD PMID:35663546
- Nqo2: ISO from CTD PMID:35663546
- Nr2f1: ISO from ClinVar PMID:25741868
- Nr3c2: ISO from ClinVar PMID:25741868
- Nr4a2: ISO from ClinVar PMID:25741868
- Nrde2: ISO from ClinVar PMID:25741868
- Nrg2: ISO from ClinVar PMID:25741868
- Nrxn1: IMP PMID:25420124; ISO from CTD PMID:18252227; ISO from ClinVar PMID:19896112; 1 more
- Nrxn1<em1>: IMP PMID:25420124
- Nrxn2: ISO from ClinVar; ISO from CTD PMID:21424692; ISS from MouseDO
- Nrxn3: ISO from ClinVar PMID:25741868
- Nsun2: ISO from CTD PMID:31209396
- Ntrk2: ISO from ClinVar PMID:25741868
- Ntsr1: ISO from CTD PMID:24781735
- Odad1: ISO from CTD PMID:35663546
- Odad2: ISO from CTD PMID:35663546
- Ophn1: ISO from ClinVar PMID:25741868
- Oprl1: ISO PMID:30519864
- Oprm1: ISO PMID:30519864; ISS from MouseDO
- Oxtr: ISO from CTD PMID:20832055
- Pah: ISO from CTD PMID:31209396
- Paox: ISO from CTD PMID:35663546
- Pappa2: ISO from CTD PMID:35663546
- Pard3: ISO from CTD PMID:35663546
- Pard3b: ISO from ClinVar PMID:25741868
- Pard6b: ISO from CTD PMID:35663546
- Pcdh19: ISO from ClinVar PMID:25741868
- Pcdh9: ISO from CTD PMID:18252227
- Pds5a: ISO from ClinVar PMID:25741868
- Per2: ISO from ClinVar PMID:25741868
- Pgap2: ISO from ClinVar PMID:25741868
- Phf2 (PHD finger protein 2): ISO from ClinVar PMID:25741868
- Phf21a: ISO from ClinVar PMID:25741868
- Phf3: ISO from ClinVar PMID:25741868
- Phip (PHIP subunit of CUL4-Ring ligase complex): ISO from ClinVar PMID:25741868
- Pkp4: ISO from ClinVar PMID:25741868
- Plcl1: ISO from ClinVar PMID:25741868
- Plxna3: ISO from ClinVar PMID:25741868
- Plxnb3: ISO from ClinVar PMID:25741868
- Pogz: ISO from ClinVar PMID:25741868; ISS from MouseDO
- Pomt1: ISO from CTD PMID:35663546
- Pomt2: ISO from CTD PMID:35663546
- Pon2: ISO from CTD PMID:35663546
- Pon3: ISO from CTD PMID:35663546
- Pou3f2: ISO from ClinVar PMID:25741868
- Ppp1r7 (protein phosphatase 1, regulatory subunit 7): ISO from ClinVar PMID:25741868
- Ppp2r1a: ISO from ClinVar PMID:25741868
- Ppp3ca: ISO from ClinVar PMID:25741868
- Prg2: ISO from CTD PMID:35663546
- Prkcz (protein kinase C, zeta): ISO from CTD PMID:35663546
- Prnp: ISO from ClinVar PMID:10581230
- Prok1: ISO from CTD PMID:35663546
- Ptchd1: ISO from CTD PMID:18252227; ISO from ClinVar PMID:25741868
- Pten (phosphatase and tensin homolog): ISO from ClinVar PMID:10866302; ISS from MouseDO
- Ptges: ISO from CTD PMID:35663546
- Ptges2: ISO from CTD PMID:35663546
- Ptges3: ISO from CTD PMID:35663546
- Ptgis: ISO from CTD PMID:35663546
- Ptgr1: ISO from CTD PMID:35663546
- Ptgs1: ISO from CTD PMID:35663546
- Ptpn11: ISO from ClinVar PMID:25741868
- Ptpn6: ISO from ClinVar PMID:25741868
- Pum2: ISO from ClinVar PMID:25741868
- Qrich1: ISO from ClinVar PMID:25741868
- Rai1: ISO from CTD PMID:20981775
- Ranbp17: ISO from ClinVar PMID:25741868
- Rarb: ISO from CTD PMID:31209396
- Rbfox1 (RNA binding fox-1 homolog 1): ISO from ClinVar PMID:25741868
- Reln: ISO from CTD PMID:24781735
- Rere: ISO from ClinVar PMID:25741868
- Rfx3: ISO from ClinVar PMID:25741868
- Rims1: ISO from ClinVar PMID:25741868
- Rnaseh2b: ISO from ClinVar PMID:16845400
- Rnf135: ISO from ClinVar PMID:30763456
- Rogdi: ISO from CTD PMID:31209396
- Rsph4a: ISO from CTD PMID:35663546
- Ryr2: ISO from CTD PMID:21151189
- Satb1: ISO from ClinVar PMID:25741868
- Sbf1: ISO from ClinVar PMID:30763456
- Scaf8: ISO from ClinVar PMID:25741868
- Scfd2: ISO from ClinVar PMID:25741868
- Scn1a (sodium voltage-gated channel alpha subunit 1): ISO from CTD PMID:21572417; ISS from MouseDO
- Scn2a: ISO from ClinVar PMID:25741868; ISS from MouseDO
- Scnn1a: ISO from CTD PMID:35663546
- Scnn1b: ISO from CTD PMID:35663546
- Scnn1g: ISO from CTD PMID:35663546
- Setd1b: ISO from ClinVar PMID:25741868
- Setd2: ISO from ClinVar PMID:25741868
- Setd5: ISO PMID:30655503
- Sfswap: ISO from CTD PMID:24781735
- Sgf29: ISO from CTD PMID:35663546
- Shank2: IMP PMID:29970986; ISO from ClinVar PMID:22346768; ISS from MouseDO
- Shank2<em13Sage>: IMP PMID:29970986
- Shank3: ISO from CTD PMID:17173049; ISO from ClinVar PMID:17173049; ISS from MouseDO
- Shh: ISO PMID:26691363 | severity, ISO PMID:21984201
- Sin3a: ISO from CTD PMID:27399968
- Ski: ISO from ClinVar PMID:25741868
- Slc12a2 (solute carrier family 12 member 2): ISO from ClinVar PMID:25741868
- Slc12a7: ISO from CTD PMID:35663546
- Slc13a4: ISO from CTD PMID:35663546
- Slc16a1: ISO from CTD PMID:35663546
- Slc16a2: ISO from CTD PMID:24781735
- Slc19a1: ISO from CTD PMID:35663546
- Slc1a1: ISO from CTD PMID:31209396
- Slc1a4: ISO from CTD PMID:35663546
- Slc22a5: ISO from CTD PMID:35663546
- Slc25a12: ISO PMID:18180767; ISO from ClinVar PMID:25741868
- Slc25a20: ISO from CTD PMID:35663546
- Slc25a25: ISO from CTD PMID:35663546
- Slc2a3: ISO from CTD PMID:35663546
- Slc32a1: ISO from ClinVar PMID:25741868
- Slc3a2: ISO from CTD PMID:35663546
- Slc6a1: ISO from ClinVar PMID:22495306
- Slc6a4: ISO from ClinVar PMID:25741868; ISO from CTD PMID:35663546; ISS from MouseDO
- Slc7a5: ISO from ClinVar PMID:27912058; ISS from MouseDO
- Slc9a3: ISO from ClinVar PMID:28492532
- Slco1c1: ISO from CTD PMID:35663546
- Slco2a1: ISO from CTD PMID:35663546
- Smarca2: ISO from ClinVar PMID:25741868
- Smarcb1 (SWI/SNF related BAF chromatin remodeling complex subunit B1): ISO from ClinVar PMID:25741868
- Smarcc1: ISO from ClinVar PMID:25741868
- Sntg2: ISO from CTD PMID:20808228
- Sox5: ISO from CTD PMID:20808228; ISO from ClinVar PMID:25741868
- Sox9 (SRY-box transcription factor 9): ISO from CTD PMID:20868653
- Spen (spen family transcriptional repressor): ISO from ClinVar PMID:25741868
- Sptan1: ISO from ClinVar PMID:25741868
- Srcap: ISO from ClinVar PMID:25741868
- Srsf1: ISO from ClinVar PMID:25741868
- Srsf11: ISO PMID:24007566; ISO from ClinVar PMID:25741868
- Sts: ISO from CTD PMID:35663546
- Stxbp1: ISO from ClinVar PMID:23858467
- Stxbp5: ISO from ClinVar PMID:25741868
- Sulf1: ISO from CTD PMID:35663546
- Sulf2: ISO from CTD PMID:35663546
- Sult1b1: ISO from CTD PMID:35663546
- Sult1c2a: ISO from CTD PMID:35663546
- Sult1c3: ISO from CTD PMID:35663546
- Sult2b1: ISO from CTD PMID:35663546
- Suox: ISO from CTD PMID:35663546
- Syn1: ISO from ClinVar PMID:25741868; ISO from CTD PMID:35663546; ISS from MouseDO
- Tac3 (tachykinin precursor 3): ISO from CTD PMID:35663546
- Taf1: ISO from ClinVar PMID:25741868
- Tanc2: ISO from ClinVar PMID:25741868
- Tbl1x: ISO from CTD PMID:22050706
- Tcf12: ISO from ClinVar PMID:23354436
- Tcf20: ISO from ClinVar PMID:25741868; ISS from MouseDO
- Tet1: ISO from CTD PMID:25290267
- Tet3: ISO from CTD PMID:25290267
- Tfrc: ISO from CTD PMID:35663546
- Thoc2: ISO from ClinVar PMID:25741868
- Tjp1: ISO from CTD PMID:35663546
- Tjp2: ISO from CTD PMID:35663546
- Tjp3: ISO from CTD PMID:35663546
- Tm9sf4: ISO from ClinVar PMID:25741868
- Tnrc6b: ISO from ClinVar PMID:25741868
- Top2b: ISO from ClinVar PMID:28343847
- Tp53i3: ISO from CTD PMID:35663546
- Tpmt: ISO from CTD PMID:35663546
- Tpst1: ISO from CTD PMID:35663546
- Tpst2: ISO from CTD PMID:35663546
- Trio: ISO from ClinVar PMID:25741868
- Trip11: ISO from ClinVar PMID:25741868
- Trpc4: ISO from ClinVar PMID:25741868
- Trpm7: ISO from ClinVar PMID:25741868
- Tsc2: IMP PMID:20927644; ISO from ClinVar PMID:23514105; ISS from MouseDO
- Tshz3: ISO from CTD PMID:27668656; ISS from MouseDO
- Txnrd1: ISO from CTD PMID:35663546
- Txnrd2: ISO from CTD PMID:35663546
- Uba6: ISO from ClinVar PMID:25741868
- Ubn2: ISO from ClinVar PMID:25741868
- Ugt1a1: ISO from CTD PMID:35663546
- Ugt1a6a: ISO from CTD PMID:35663546
- Ugt1a8: ISO from CTD PMID:35663546
- Ugt2a1: ISO from CTD PMID:35663546
- Ugt2a3: ISO from CTD PMID:35663546
- Ugt2b7: ISO from CTD PMID:35663546
- Unc5b: ISO from ClinVar PMID:25741868
- Unc79: ISO from ClinVar PMID:25741868
- Unc80: ISO from CTD PMID:28191889
- Upp2: ISO from CTD PMID:21151189
- Ush2a (usherin): ISO from CTD PMID:31209396
- Vcl: ISO from CTD PMID:35663546
- Vdr: susceptibility, ISO PMID:26073892; ISO PMID:27155524
- Vwf: ISO from CTD PMID:35663546
- Wdfy3 (WD repeat and FYVE domain containing 3): ISO from ClinVar PMID:25741868; ISS from MouseDO
- Wwox: ISO from ClinVar PMID:25741868
- Zbtb20: ISO from ClinVar PMID:25741868
- Zfhx3 (zinc finger homeobox 3): ISO from ClinVar PMID:25741868
- Zfp148: ISO from ClinVar PMID:25741868
- Zfp827: ISO from ClinVar PMID:25741868
- Zmiz1: ISO from ClinVar PMID:25741868

Genes annotated directly: ISO from ClinVar (38):
- Acacb (acetyl-CoA carboxylase beta)
- Adnp (activity-dependent neuroprotector homeobox)
- Arih2 (ariadne RBR E3 ubiquitin protein ligase 2)
- Atp10a (ATPase phospholipid transporting 10A (putative))
- Baz2b (bromodomain adjacent to zinc finger domain, 2B)
- Birc6 (baculoviral IAP repeat-containing 6)
- C9orf72 (C9orf72, member of C9orf72-SMCR8 complex)
- Cacnb2 (calcium voltage-gated channel auxiliary subunit beta 2)
- Clstn3 (calsyntenin 3)
- Dmxl2 (Dmx-like 2)
- Dst (dystonin)
- Elp4 (elongator acetyltransferase complex subunit 4)
- Fam98c (family with sequence similarity 98, member C)
- Grm5 (glutamate metabotropic receptor 5)
- Jmjd1c (jumonji domain containing 1C)
- Kcnk9 (potassium two pore domain channel subfamily K member 9)
- Kcns3 (potassium voltage-gated channel, modifier subfamily S, member 3)
- Lamb1 (laminin subunit beta 1)
- Mcm3ap (minichromosome maintenance complex component 3 associated protein)
- Myt1 (myelin transcription factor 1)
- Pafah1b3 (platelet-activating factor acetylhydrolase 1b, catalytic subunit 3)
- Pax5 (paired box 5)
- Ptprt (protein tyrosine phosphatase, receptor type, T)
- Rps6ka2 (ribosomal protein S6 kinase A2)
- Rrp8 (ribosomal RNA processing 8)
- Satb2 (SATB homeobox 2)
- Sdk1 (sidekick cell adhesion molecule 1)
- Slitrk5 (SLIT and NTRK-like family, member 5)
- Smc3 (structural maintenance of chromosomes 3)
- Smg9 (SMG9 nonsense mediated mRNA decay factor)
- Spg11 (SPG11 vesicle trafficking associated, spatacsin)
- Stard9 (StAR-related lipid transfer domain containing 9)
- Syncrip (synaptotagmin binding, cytoplasmic RNA interacting protein)
- Thbs1 (thrombospondin 1)
- Trank1 (tetratricopeptide repeat and ankyrin repeat containing 1)
- Tub (TUB bipartite transcription factor)
- Upf2 (UPF2, regulator of nonsense mediated mRNA decay)
- Wdr93 (WD repeat domain 93)

Genes annotated directly: ISS from MouseDO (40):
- Tmprss9 (transmembrane serine protease 9)
- Sh3rf2 (SH3 domain containing ring finger 2)
- Arhgap32 (Rho GTPase activating protein 32)
- Chrnb2 (cholinergic receptor nicotinic beta 2 subunit)
- Slc9a9 (solute carrier family 9 member A9)
- Nexmif (neurite extension and migration factor)
- mt-Nd6 (NADH dehydrogenase 6, mitochondrial)
- Eif4e (eukaryotic translation initiation factor 4E)
- Pak2 (p21 (RAC1) activated kinase 2)
- Tsc1 (TSC complex subunit 1)
- Tafa3 (TAFA chemokine like family member 3)
- Prickle1 (prickle planar cell polarity protein 1)
- Elp2 (elongator acetyltransferase complex subunit 2)
- Nlgn1 (neuroligin 1)
- Pianp (PILR alpha associated neural protein)
- Syn2 (synapsin II)
- Dlgap4 (DLG associated protein 4)
- Prex1 (phosphatidylinositol-3,4,5-trisphosphate-dependent Rac exchange factor 1)
- Jakmip1 (janus kinase and microtubule interacting protein 1)
- Ctnnb1 (catenin beta 1)
- Lrfn2 (leucine rich repeat and fibronectin type III domain containing 2)
- Eif4ebp2 (eukaryotic translation initiation factor 4E binding protein 2)
- Syn3 (synapsin III)
- Cadps2 (calcium dependent secretion activator 2)
- Nrcam (neuronal cell adhesion molecule)
- Nsf (N-ethylmaleimide sensitive factor, vesicle fusing ATPase)
- Tbx1 (T-box transcription factor 1)
- Vrk3 (VRK serine/threonine kinase 3)
- Grin1 (glutamate ionotropic receptor NMDA type subunit 1)
- Ext1 (exostosin glycosyltransferase 1)
- Mapk1 (mitogen activated protein kinase 1)
- Bckdk (branched chain ketoacid dehydrogenase kinase)
- Gprasp2 (G protein-coupled receptor associated sorting protein 2)
- Arhgef10 (Rho guanine nucleotide exchange factor 10)
- Pdgfrb (platelet derived growth factor receptor beta)
- Crebbp (CREB binding lysine acetyltransferase)
- Tbr1 (T-box brain transcription factor 1)
- Frmd5 (FERM domain containing 5)
- Nrp2 (neuropilin 2)
- Brinp1 (BMP/retinoic acid inducible neural specific 1)

Shown not to apply (2):
- Hoxa1 (homeobox A1)
- Slc25a12 : no association, ISO PMID:17151801
